Organism: Homo sapiens
Source: Harmonizome dataset Achilles Cell Line Gene Essentiality Profiles
Set type: cell line
Association: gene-cell line associations by sensitivity of cell line to gene knockdown
Measurement: relative cell proliferation

Increased fitness (220):
CACNA1F, BTF3P11, KAT14, NSMCE1, BHLHE22, SEMA6D, RNASET2, ZNF146, KAT6A, PMM1, TRPC3, RAB22A, TPCN2, ADAM23, GRM8, VPS37A, CP, DYNC1H1, IL9R, ZNF45, MED19, ENO1, RNASEH2A, RNF152, UBE2J2,
KLK4, CARS1, DNASE1L2, RAB43, ELF5, MORC3, ACTN4, POLD4, BRD8, POLR2C, HTR1D, PCSK6, IL1RAPL2, ITPK1, ALG12, NR2F6, RASGRP3, NECAB2, DHH, PAX4, PBX2, ITGB4, TARBP1, IDH1, TFAP2E,
USP40, TAS2R9, DNAJB12, DPF2, ZBTB45, MARK3, SMARCA4, GTF2A1, SDR9C7, RB1, SLC13A3, AFG3L2, CENPF, GRIK3, RNF149, GDF10, MTCH2, HNRNPA0, GPR65, SLC3A2, CCR7, MMP15, L3MBTL2, GTPBP3, MET,
PSMC6, SHLD2, FZD9, MAX, TNFRSF14, MLC1, OR51V1, DDX19B, SEMA6A, ZRANB2, UBAP1, NUB1, ARHGEF19, CYP2A6, ADGRD2, PITX3, DPYD, HOXA10, KRT1, LOC390705, PTGER1, SQOR, KARS1, ABCC13, PLPP4,
CELA2B, CAND1, ZNF490, TSPO, INTS4P1, ASH2L, UCK1, OR52B2, RDH5, TRIML1, GOT2, SHC4, OLIG3, SRRM1, PTGER3, DRD4, PCDHGA10, MTA1, LCN15, SMC1A, NPHP4, ISY1-RAB43, ADA2, HSPA4, ANOS1,
GUK1, PSMD9, ZNF200, SUPT6H, ITGA4, PPP2R3B, SMAD2, CREG1, PRKCZ, RAD9A, EIF2S2, ILF3, ZNF250, FNTA, ZNF433, RPS17, ANKFY1, PAF1, CYBRD1, EXOC2, NUP155, LIMD1, TENT4A, SYT9, PLCD3,
TNIP1, PAQR4, UBE2I, SLC7A5, TRRAP, OR7G2, SGCB, CD1C, ZKSCAN4, INTS4, TNK2, UCN, GRK7, OXSM, SCRT1, KRT12, RBM25, PLPPR3, GPR132, DLST, LY75, SPSB1, RHOV, WNT9B, EPHA6,
TAF4, DEPP1, PSMD14, INTS4P2, PIK3CD, LPGAT1, SFPQ, PLRG1, CPA6, UGT2A1, ZNF655, RNF130, COX8A, SGPP1, P2RY8, VCP, CNGB3, ARHGDIG, ADGRE3, UCP3, CFD, HES4, WDR54, CYP17A1, OGFR,
PRPF38B, DCHS1, KIR2DL2, ZNF576, LRP4, MMP21, TTLL4, PPT2-EGFL8, DDX60, UNKL, HNRNPL, OIT3, GSTP1, MTHFR, PDK2, MEX3B, CD3G, SIAE, FAF1, NEDD4

Decreased fitness (132):
OR10J1, ARL1, EPC1, IL17A, CUL9, NME1, EED, SLC10A1, SLC10A6, SLC39A10, IRX6, ZNF529, LAMP2, TP53, PCDHA6, OR10A2, CACNG2, AKR1A1, ABCC5, ARHGAP1, ARL3, PCDHA13, ZNF665, GUCY2C, MAGI1,
ALDH8A1, CHST12, EFHB, SARS1, NRDC, PRDX6, NDUFAB1, CEBPZ, NODAL, OPN4, DNMT1, CALML5, ZNF626, SRSF4, CHEK2P2, EMX1, BRPF3, THRB, SIM2, TAS2R14, PRDM2, CNBP, DDX4, MAP2K4, PCDHAC1,
SOX5, MTM1, LMO4, ADAMTS6, PRKD1, SMPD3, B3GNT5, PSMD5, RAP2A, CALML4, P2RY6, RABIF, FAS, ZNF254, OR2L3, EFEMP1, HSDL1, C1QA, CXCL16, SCN5A, CD47, MC3R, TRAF1, OR12D3, SPHK1,
EAF2, CNDP2, CBR1, SRM, NFE2L2, BCL7A, USP30, HPCA, FFAR2, CNGB1, POP1, ANK3, OCRL, TMEM209, TRIB3, GPX4, SULT1C2, SERPINB5, LBR, OR2J2, USO1, ACOX3, MAP3K2, GATA6, ARID4A,
ZNF584, HSPA1A, BOK, ARHGAP39, KLHL9, LYPLAL1, ETV7, ARL9, ZBTB16, CCL26, OR10A5, SSX8P, DPM1, GYS1, CPAP, SLITRK5, GJA4, ST8SIA1, ZNF737, IFNA7, DHX15, DCP1B, BMP6, PPT2, H2BC14,
PDCD1, KRT3, RGS17, CYP24A1, THNSL1, KRT6A, TNNC2

Gene list: SF126
